NB1
Homo sapiens, Harmonizome dataset COSMIC Cell Line Gene Mutation Profiles

A immortal human adrenal gland-derived cell line cell that has the characteristics: Human cell line derived from neuroblastoma. Dibuty-cAMP (1 mM) induces differentiation. TKG0486(Deposited from Tohoku Univ.). (Cell Line Ontology, CLO_0051419)

Set type: cell line
Association: gene-cell line associations by mutation of gene in cell line
Measurement: gene mutation by data aggregation

Genes (688):
A1CF, AACS, ABCA7, ABCA8, ABCB10, ABCC4, ABCC6, ABCF3, ACCS, ACKR5, ACOT7, ACSM5, ADAD1, ADAMTS13, ADAMTSL2, ADCY6, ADGRF3, ADGRV1, ADRM1, AFF1, AFF3, AGA, AGAP1, AGT, AHI1,
AHNAK, AHNAK2, AKAP1, AKAP8, AKAP9, AKR1B15, AKR1C1, AKR1E2, AKT1, ALDH3B2, ALMS1, ALOXE3, ALPK3, AMER3, ANK1, ANK3, ANKHD1, ANKHD1-EIF4EBP3, ANKRD13D, ANKRD34B, ANPEP, APOB, ARAP2, ARFGEF2, ARHGAP10,
ARHGAP35, ARHGDIG, ARHGEF12, ARHGEF16, ARID1B, ARVCF, ASCC3, ASIC5, ASPM, ASTN2, ATF7IP, ATP11A, ATP2A3, ATP6V0A2, ATP7B, ATP9A, ATR, ATXN2L, AXDND1, AXL, BAX, BAZ2B, BCKDHB, BCL9L, BCS1L,
BLTP1, BLVRA, BLVRB, BRAF, BRAP, BROX, BRWD3, BSPRY, BTN1A1, BTN2A2, C5AR1, CABP2, CACNA1D, CACNA1G, CACNA1S, CACNA2D2, CAGE1, CAPN14, CAPRIN2, CARF, CASR, CCDC136, CCDC14, CCDC149, CCDC152,
CCDC183, CCDC40, CCDC68, CCDC80, CCDC88A, CCNL2, CDK9, CEP126, CEP192, CEP57, CES5A, CFAP44, CIT, CLCA4, CLEC18B, CLIP4, CLSPN, CNGA1, CNN2, CNOT10, CNOT7, CNTNAP2, COASY, COBLL1, COL11A1,
COL11A2, COL18A1-AS1, COL20A1, COL22A1, COL2A1, COL6A2, COL6A6, CORO2B, CPAP, CPNE5, CPT1B, CRACR2A, CRYAA, CSNK1G2, CT45A1, CTNND2, CTNS, CUL7, CXCL6, CYP24A1, CYP4A22, CYP4F11, CYP4F2, CYP7A1, CYTH4,
CYYR1, DAAM2, DAO, DCAF8L1, DCP2, DDHD1, DEFB131A, DENND1B, DENND4C, DGKD, DIAPH1, DMBT1, DMTF1, DNAAF11, DNAAF5, DNAH11, DNAH17, DNAH5, DNAH7, DNAJC6, DOCK3, DOCK4, DOCK8, DOT1L, DPH6,
DPP9, DRG1, DSG1, EDEM3, EEF2K, EFCAB5, EFHB, EFS, EGFL8, EIF2AK3, EIF3A, ELF2, ELFN2, ELP1, ENPP3, ENTPD5, EPHX3, EPPK1, EPX, ERBB3, ERICH6, ESPNL, ESYT3, EXOC3, EXOC5,
FAM131C, FAM135A, FAM13B, FAM186A, FAM193A, FAM53C, FANCD2, FAT1, FCRL4, FHIP2A, FKBP15, FLG, FLG2, FLNA, FLRT3, FLT3LG, FLT4, FMNL3, FNBP1, FNDC1, FOLR2, FOLR3, FOSL1, FOXC1, FOXN2,
FREM1, FRG2C, FRMD4B, FSD1L, FSHR, FZD4, GAB1, GABRA1, GAL3ST2, GALK2, GASK1A, GATM, GBA1LP, GBP4, GCM2, GCN1, GCNT4, GGA2, GIGYF2, GIMAP5, GIPC3, GLB1, GLB1L2, GLB1L3, GMCL1,
GNB3, GOLGA6A, GPAT2, GPAT4, GPR149, GPR158, GPR176, GPR65, GPRIN2, GRAMD1B, GRB7, GRID1, GRIK5, GRIN2B, GRIP2, GRM2, GSDMC, GSTA5, GUCY1B1, HDAC7, HELB, HJV, HMCN1, HNRNPH3, HR,
HRG, HRNR, HSF4, HSPG2, HTRA4, HYDIN, IDI2, IFIH1, IFT57, IGDCC3, IGFALS, IGFBP6, IGFN1, IGHMBP2, IL17D, IL22RA1, IL6R, IMPG1, INHA, INSM1, INTS7, INVS, IQCE, IQGAP3, IRS2,
ITGAL, ITPRIPL2, ITSN2, JMJD1C, KALRN, KCNA4, KCNB2, KCNE2, KCNJ12, KCNQ2, KDM3B, KDM5B, KDM6B, KIAA0232, KIAA0586, KIAA0825, KIAA1958, KIF13B, KIF15, KL, KLHDC2, KLK3, KRIT1, KRT34, L2HGDH,
L3MBTL4, LAMA3, LAMB2, LAMC1, LARP4B, LATS1, LCN9, LHX3, LILRA6, LMBRD2, LMF1, LMNTD1, LMOD1, LPAR2, LPIN1, LRCH1, LRCH3, LRG1, LRP12, LRP4, LRPAP1, LY86, LY9, MACF1, MAK,
MAP3K13, MBD4, MCM6, MCTP1, MDN1, MED12, MEFV, MEI1, METTL8, MGLL, MIA2, MIS18BP1, MMP19, MPPED1, MPRIP, MRC2, MROH2A, MROH7, MRPL10, MRPL22, MRPS5, MSH3, MSR1, MST1R, MTERF2,
MTFR2, MTHFS, MTMR8, MTNR1B, MTSS2, MUC16, MUC2, MUC4, MYBPC1, MYH11, MYH13, MYH15, MYL11, MYLK, MYLK2, MYO10, MYO18A, MYO3A, MYO3B, MYO7A, MYO7B, MYOM1, MZT2A, NAA20, NAA35,
NADSYN1, NAPA, NBEA, NBEAL1, NBPF10, NCAM1, NCAPH, NCKAP1L, NCOR2, NDUFV1, NEK5, NHLRC1, NLRC3, NLRP3, NOP2, NOP53, NOS1, NOSTRIN, NOTCH4, NR2F6, NR5A2, NUDT18, NUFIP1, NUTM2G, NXPE2,
ODF1, OGFR, OR1Q1, OR2C3, OR2L13, OR2T11, OR2T2, OR2T4, OR4C3, OR4N2, OR51A7, OR5A2, OXR1, P2RX7, PATJ, PCDHB12, PCDHB16, PCDHGA7, PCDHGA9, PCDHGB2, PCED1A, PCM1, PDCL3, PDE4DIP, PDE6B,
PDE8A, PDHA2, PECR, PELI2, PGAM4, PGC, PHKB, PI4KA, PIGG, PIK3R1, PIP4K2A, PITPNM3, PKDREJ, PKMYT1, PLB1, PLD3, PLEC, PLEKHG1, PLIN3, PLPBP, PLSCR1, PLSCR2, PLXNA2, POM121L2, POTEG,
POU5F1B, PPARGC1B, PPFIA4, PPFIBP2, PPIL4, PPIP5K2, PPP1R16A, PPP1R26, PPP2R1A, PRAME, PRAMEF12, PRCC, PRDM4, PREX2, PRKD1, PRKDC, PROM2, PRPS1L1, PRSS54, PRTG, PSG6, PSMB9, PSME4, PTCH2, PTGIS,
PTK2B, PTPN3, PTPRH, PTPRJ, PUS7, PYGO1, QARS, RABEP1, RAD50, RAET1L, RALGAPA2, RAP2B, RAPSN, RCN1, RECQL4, REEP5, REXO2, RFC1, RFWD3, RGL2, RHBDF2, RHOBTB1, RHOT1, RIC1, RING1,
RNASEH1, RNASEH2B, RNF144A, RNF213, RNF216, RNF40, RNF43, ROBO2, RPGRIP1L, RPP30, RRN3, RTN4, RUFY1, RUNX1T1, RYR2, S1PR3, S1PR4, SACK1B, SASS6, SATB1, SCAF11, SCMH1, SCN11A, SCN4A, SDK2,
SDR39U1, SEC31A, SEL1L2, SELE, SELENOI, SELP, SERINC4, SERPINB4, SERPINE1, SETD5, SF3B2, SFT2D3, SH2D1B, SH3TC2, SI, SIGLEC7, SIKE1, SKIC2, SLC15A1, SLC1A1, SLC22A11, SLC26A4, SLC26A9, SLC28A1, SLC28A3,
SLC43A2, SLC6A14, SLC8A2, SLC9A4, SLF1, SLIRP, SLIT1, SLIT3, SMC6, SNX21, SNX24, SON, SOS1, SPAG17, SPINK5, SPTBN5, SRPK2, SRRM2, SSH3, ST8SIA6, STARD9, STAT4, STAT6, STING1, STYXL2,
SYNE2, SYNJ2, TAB2, TARBP2, TBC1D31, TCTN2, TECR, TG, THADA, THSD1, TIGD2, TIMCC, TKFC, TLN1, TLR1, TMCC1, TMEM131, TMEM132B, TMEM184A, TMIGD2, TMPRSS13, TMPRSS15, TMPRSS6, TNIK, TNKS,
TNPO3, TNR, TNRC6B, TNXB, TP63, TPPP, TPSB2, TRIM31, TRIM47, TRIM61, TRIM7, TRIP11, TRPM3, TSC2, TSC22D1, TSHR, TTC14, TTC28, TTLL6, TULP2, TYRO3, UBE3D, UGT1A5, ULK4, UNC5CL,
UNC79, USP10, USP35, USP53, UTP4, VCAN, VPS13C, VRK2, VWA2, WARS2, WASH4P, WDFY4, WDHD1, WDR64, WDR87, WDR90, WFDC10A, YME1L1, ZBBX, ZBTB37, ZBTB45, ZHX1, ZNF189, ZNF211, ZNF287,
ZNF296, ZNF304, ZNF445, ZNF491, ZNF568, ZNF678, ZNF689, ZNF705G, ZNF786, ZNF788P, ZNF839, ZNF891, ZSCAN12
